THRB (thyroid hormone receptor beta)
Homo sapiens, ChEA3 tissue library, ovary

Content: genes co-expressed with the factor in samples of this tissue

Co-expressed genes (300):
C1orf185 PDS5B KIF27 CEP63 AC112229.1 HTR3D JHY PROSER1 HIVEP1 TAAR6 ZNG1A ZNG1B IL19 OR13D3P LMO7 WEE2 NXF2 ATP13A4 ZNF479 GRXCR2 TYW1B GSTA5 LHFPL7 C22orf42 TAAR1
HTR3C OR2AJ1 TEC ZFP3 F8 AC004980.8 KLRF2 AK9 CCDC191 OR51A4 TRAV8-7 MROH3P MAP3K19 ANKRD36 OR6B1 OR1L8 CTD-2114J12.1 MTND5P8 CPA3 NEBL VWA8 ALKAL1 C12orf56 ZNG1E CACNA2D3
RP11-166N6.1 RP11-585F1.6 DSC1 GOLGA6C PSKH2 LYG2 CTXN2 OR6P1 SSX11P RP11-439M15.1 KLRF1 OR2J1 SPAG11B GPX5 OR6K6 CENPC OCM OR5H7P ZNG1C PSG8 KMT2E RGPD6 SMG1P1 ZFHX4 AC018865.11
OR7E37P MMP20 RP11-17M15.4 PZP2P C5orf47 OR6Y1 OR1D5 OR1M1 ADGRG7 OR56B4 TRIM43B OR5BS1 AWAT1 ZNF804B NMBR RP11-213G2.3 C1orf94 KIR2DP1 KIR3DL3 CH17-132F21.4 SCEL OR2L5 SMG1P6 CYP4Z2P RP11-137P24.5
OR4G2P OR2AP1 ZNF705A RP11-652G5.1 AL356053.1 KIR2DL2 SUMO1P1 C8orf89 KPLCE UCP1 TRAJ50 OR1D2 CPA6 DAAM1 OR51A2 OR1Q1 SPO11 OR1I1 GJA10 CLEC2A CFAP141 DEFB110 OR2L3 POM121L2 GOLGA6D
KRTAP11-1 IGSF10 RETNLB BTG4 OCM2 OR2L13 RP11-119D9.4 MEP1B RP11-313I2.7 OR13F1 OR51K1P SPAG11A OR1E2 AC108938.3 SLITRK6 OR4K15 AC009237.10 OR52M1 NPY6RP HELZ BPIFB6 TENT5D OR4K2 SPATA16 ABCA12
CR1L SLC10A6 MTCYBP3 OR7E66P ZBBX MYCBP2 OR56B1 OR7E145P AC109829.1 CIMIP6 CBY2 GOT1L1 RANBP3L OR4X2 OR10D4P CFTRP3 KRTAP25-1 PRAMEF35P ZNF285CP SPRR4 DEFB116 SMG1P3 AKR1C6P OR10J2P SMR3B
WFDC6 RGS22 KIR2DL3 UMOD RP4-801G22.2 KIR3DL2 OR2J2 SEMG2 OR10G3 FRG2EP OR6M2P RP11-419L20.2 CABS1 IL9 IL36B SPZ1 HNRNPA3P13 LIPJ OR2W1 AC026348.1 SATL1 HNRNPCL3 OR7E36P C5orf52 HSPD1P3
SMG1 KLRC2 GSTA7P RP11-360D2.1 CMA1 TPTE2P1 LALBA PRAMEF10 DEFB108E GOLGA8EP OR2J3 RP11-59O2.1 DEFB107A TRAV41 SLC15A5 CHEK2P2 PGLYRP3 CNTRL KRT39 DNASE2B CHIA RSPO2 OR4M1 OR4C4P ZNF840P
CLEC9A OR10G2 LRRC53 CCN6 CEACAM20 SPAG17 OR52E2 OR1D4 OR2T27 OTOL1 LCE6A BMS1P3 NOX3 SLC5A4 OR52N3P UBTFL7 GOLGA8UP SLC6A5 OR5H2 DEFB121 DEUP1 KIR2DS3 GUCY1B2 OR4C13 NEK11
TRIM49B GTF2IP5 RP11-163O19.16 ACSM5P1 SCN10A OR2AK2 CTD-2132H18.5 OR1N1 OR7E129P TRIM49C DZIP3 AC005488.11 BMS1P11 LINC00328-2P OR51T1 OR6N2 HNRNPCL2 GPR33 MPL OR51B6 CCDC196 OR7E121P OR2M2 DEFB104A ZNF705B
ST13P12 SPDYE7P OR14I1 SHOC1 OR2L2 ZNF859P RP11-10F11.2 KCNK18 VWA3B SPINK5 OR13C3 OR56B2 TOPAZ1 PDZK1P1 OR9A4 DPPA2P2 CLEC12A MYH8 CTD-3187F8.12 OR6M1 BMS1P9 MAS1L TRGJP2 OR2M4 DEFB115
